Organism: Saccharomyces cerevisiae S288C
Source: Gene Ontology annotations
Aspect: biological process
Evidence codes: IEA electronic annotation; IMP mutant phenotype

Genes annotated directly (3):
- BRR2 (ATP-dependent RNA helicase BRR2): involved in, IEA
- PRP4 (U4/U6-U5 snRNP complex subunit PRP4): involved in, IMP PMID:28864812
- PRP8 (U4/U6-U5 snRNP complex subunit PRP8): involved in, IEA

Further genes annotated to more specific terms (21):
CDC40, CEF1, CWC24, IST3, ISY1, PRP16, PRP18, PRP19, PRP2, PRP22, PRP38, PRP45, SLU7, SNR6, SNR7-L, SNR7-S, SNU114, SPP381, SPP382, SYF1, YJU2

GO term: spliceosomal conformational changes to generate catalytic conformation
Structural rearrangements of the spliceosome complex, containing RNA to be spliced, to generate a catalytic conformation.
Identifier: GO:0000393
Parent terms: is a protein-RNA complex assembly; part of mRNA splicing, via spliceosome
Child terms with annotated genes: generation of catalytic spliceosome for first transesterification step (9); generation of catalytic spliceosome for second transesterification step (13); spliceosome conformational change to release U4 (or U4atac) and U1 (or U11) (4)
